nail development
Mus musculus, Gene Ontology annotations

The process whose specific outcome is the progression of a nail over time, from its formation to the mature structure. A nail is a horn-like envelope covering the outer end of a finger or toe, and consists of the nail plate, the nail matrix and the nail bed below it, and the grooves surrounding it.

Identifier: GO:0035878
Parent terms: is a animal gross anatomical part developmental process; part of limb development
Child terms with annotated genes: embryonic nail plate morphogenesis (4)
Aspect: biological process
Evidence codes: IEA electronic annotation; IMP mutant phenotype; ISO sequence orthology

Genes annotated directly (6):
- Foxn1 (forkhead box N1): acts upstream of or within, IMP PMID:21191399
- Hoxc13 (homeobox C13): acts upstream of or within, IMP PMID:21191399
- Itga6 (integrin alpha 6): involved in, IEA; ISO
- Itgb4 (integrin beta 4): involved in, ISO
- Prkab1 (protein kinase, AMP-activated, beta 1 non-catalytic subunit): acts upstream of or within, IMP PMID:25340873
- Rspo4 (R-spondin 4): acts upstream of or within, ISO PMID:17805348

Further genes annotated to more specific terms (4):
Fzd6, Msx1, Msx2, Prickle1
